Isoprenoid Biosynthetic Process (GO:0008299)
Homo sapiens, Enrichr library GO Biological Process 2026

Set type: genes annotated to a Gene Ontology biological process
Resource: http://www.geneontology.org/

Genes (9):
DHDDS, GGPS1, HMGCR, IDI1, IDI2, MVD, MVK, PDSS1, PDSS2
